# PIOGLITAZONE

Organism: Homo sapiens
Source: Probes & Drugs

Targets (20):
- PPARG (peroxisome proliferator activated receptor gamma): agonist; biochemical pActivity 6.2; cellular pActivity 6.3; drug target
- RXRA (retinoid X receptor alpha): cellular pActivity 6.31
- CA2 (carbonic anhydrase 2): cellular pActivity 6.94
- PTPN1 (protein tyrosine phosphatase non-receptor type 1): biochemical pActivity 6.19
- CISD1 (CDGSH iron sulfur domain 1): biochemical pActivity 5.74
- PPARD (peroxisome proliferator activated receptor delta): cellular pActivity 4.37
- CISD2 (CDGSH iron sulfur domain 2): biochemical pActivity 5.32
- AKR1B1 (aldo-keto reductase family 1 member B): biochemical pActivity 4.88
- TRPM3 (transient receptor potential cation channel subfamily M member 3): blocker
- ADRA2A (adrenoceptor alpha 2A): biochemical pActivity 5.15
- MAOA (monoamine oxidase A): cellular pActivity 4.46
- TBXA2R (thromboxane A2 receptor): cellular pActivity 5.01
- FABI: biochemical pActivity 4.1
- ABCB11 (ATP binding cassette subfamily B member 11): biochemical pActivity 6.49; cellular pActivity 6.52
- CYP3A4 (cytochrome P450 family 3 subfamily A member 4): biochemical pActivity 4.7
- MAOB (monoamine oxidase B): inhibitor; biochemical pActivity 6.53
- EDNRA (endothelin receptor type A): biochemical pActivity 4.8
- PPARA (peroxisome proliferator activated receptor alpha): biochemical pActivity 5.17; cellular pActivity 4.0
- ALDH1A1 (aldehyde dehydrogenase 1 family member A1): biochemical pActivity 4.8
- ABCC4 (ATP binding cassette subfamily C member 4 (PEL blood group)): cellular pActivity 4.3
